Dicerorhinus sumatrensis sumatrensis: curated Gene Ontology annotations
Source: UniProt-GOA
Evidence codes: ISS sequence or structural similarity

melanosome organization (biological process, GO:0032438)
- APOE (Apolipoprotein E): involved in, ISS

extracellular exosome (cellular component, GO:0070062)
- APOE: located in, ISS

extracellular region (cellular component, GO:0005576)
- APOE: located in, ISS

extracellular vesicle (cellular component, GO:1903561)
- APOE: located in, ISS

multivesicular body, internal vesicle (cellular component, GO:0097487)
- APOE: located in, ISS
